Organism: Escherichia coli K-12
Source: Gene Ontology annotations
Aspect: biological process
Evidence codes: IBA biological aspect of ancestor; IDA direct assay; IEA electronic annotation; IMP mutant phenotype

Genes annotated directly (2):
- lgt (phosphatidylglycerol--prolipoprotein diacylglyceryl transferase): acts upstream of or within, IMP PMID:7896715; IDA PMID:8051048 | involved in, IEA; IBA
- lnt (apolipoprotein N-acyltransferase): acts upstream of or within, IMP PMID:15513925; IDA PMID:2032623; IDA PMID:21676878 | involved in, IEA; IBA

GO term: lipoprotein biosynthetic process
The chemical reactions and pathways resulting in the formation of any conjugated, water-soluble protein in which the covalently attached nonprotein group consists of a lipid or lipids.
Identifier: GO:0042158
Synonyms: lipoprotein anabolism; lipoprotein biosynthesis; lipoprotein formation; lipoprotein synthesis
Parent terms: is a macromolecule biosynthetic process; is a lipoprotein metabolic process
